# biliary tract cancer

Organism: Drosophila melanogaster
Source: Alliance of Genome Resources disease annotations
Evidence codes: IEA electronic annotation

A hepatobiliary system cancer that results in malignant growth located in the gallbladder or located in the bile duct.

Associated genes (2):
- spo (spook): implicated via orthology, IEA based on CYP1A1 (Hsa)
- spok (spookier): implicated via orthology, IEA based on CYP1A1 (Hsa)

Further genes annotated to more specific terms (95):
- Acer (Angiotensin-converting enzyme-related)
- agt (O-6-alkylguanine-DNA alkyltransferase)
- Ance (Angiotensin converting enzyme)
- Ance-2 (Ance-2)
- Ance-3 (Ance-3)
- Ance-4 (Ance-4)
- Ance-5 (Ance-5)
- AnxB10 (Annexin B10)
- Apc (APC-like)
- Apc2 (Adenomatous polyposis coli 2)
- Arp3 (Actin-related protein 3)
- Asph (Aspartyl beta-hydroxylase)
- Atg101 (Autophagy-related 101)
- Atg6 (Autophagy-related 6)
- Axn (Axin)
- Calr (Calreticulin)
- caly (calypso)
- CanA-14F (Calcineurin A at 14F)
- Cdk1 (Cyclin-dependent kinase 1)
- CG17239 (uncharacterized protein)
- CG30016 (uncharacterized protein)
- CG31954 (uncharacterized protein)
- CG4332 (uncharacterized protein)
- CG6873 (uncharacterized protein)
- CG7560 (uncharacterized protein)
- CG7768 (uncharacterized protein)
- CG8299 (uncharacterized protein)
- ci (cubitus interruptus)
- Ctf4 (Chromosome transmission fidelity 4)
- Cyp1 (Cyclophilin 1)
- Cyt-c-d (Cytochrome c distal)
- Cyt-c-p (Cytochrome c proximal)
- D (Dichaete)
- Ddr (Discoidin domain receptor)
- Diap1 (Death-associated inhibitor of apoptosis 1)
- Diap2 (Death-associated inhibitor of apoptosis 2)
- E(z) (Enhancer of zeste)
- emb (embargoed)
- Fas2 (Fasciclin 2)
- FoxP (Forkhead box P)
- Galphas (G protein alpha subunit s)
- Gpxl (Glutathione peroxidase-like)
- HDAC6 (Histone deacetylase 6)
- Hml (Hemolectin)
- Hsp83 (Heat shock protein 83)
- hyd (hyperplastic discs)
- Idh (Isocitrate dehydrogenase)
- JhI-21 (Juvenile hormone Inducible-21)
- Jra (Jun-related antigen)
- Keap1 (Keap1)
- Lpt (Lost PHDs of trr)
- LRP1 (LDL receptor protein 1)
- lz (lozenge)
- Med (Medea)
- mnd (minidiscs)
- MRP (Multidrug-Resistance like Protein 1)
- Muc11A (Mucin 11A)
- Muc12Ea (Mucin 12Ea)
- N (Notch)
- Ndae1 (Na[+]-driven anion exchanger 1)
- Nos (Nitric oxide synthase)
- Octbeta2R (Octopamine beta2 receptor)
- Octbeta3R (Octopamine beta3 receptor)
- Ogg1 (8-oxoguanine DNA glycosylase)
- osa (osa)
- Osbp (Oxysterol binding protein)
- pnr (pannier)
- polybromo (polybromo)
- Pp2B-14D (Protein phosphatase 2B at 14D)
- ptc (patched)
- Pten (Phosphatase and tensin homolog)
- Pvr (PDGF- and VEGF-receptor related)
- pyd (polychaetoid)
- Rac1 (Rac1)
- Rac2 (Rac2)
- Raf (Raf oncogene)
- Ras85D (Ras oncogene at 85D)
- RASSF8 (Ras association domain family member 8)
- rictor (rapamycin-insensitive companion of Tor)
- run (runt)
- RunxA (Runt related A)
- RunxB (Runt related B)
- Ser12 (Serine protease 12)
- smal (smoke alarm)
- sn (singed)
- Sox15 (Sox box protein 15)
- su(r) (suppressor of rudimentary)
- Try29F (Trypsin 29F)
- Tsp (Thrombospondin)
- tsr (twinstar)
- Ugt302K1 (UDP-glycosyltransferase family 302 member K1)
- Ugt35C1 (UDP-glycosyltransferase family 35 member C1)
- Ugt49B2 (UDP-glycosyltransferase family 49 member B2)
- Wnt4 (Wnt oncogene analog 4)
- XRCC1 (XRCC1)

Identifier: DOID:4607
Synonyms: malignant tumour of biliary tract
Parent terms: is a hepatobiliary system cancer
Child terms with annotated genes: gallbladder cancer (34); bile duct cancer (69)
